Organism: Homo sapiens
Source: Enrichr library Jensen DISEASES
Set type: genes associated with a disease
Resource: http://diseases.jensenlab.org/

Genes (22):
- AMER1 (APC membrane recruitment protein 1)
- BASP1 (brain abundant membrane attached signal protein 1)
- DIS3L2 (DIS3 like 3'-5' exoribonuclease 2)
- EGR4 (early growth response 4)
- FIBP (FGF1 intracellular binding protein)
- FSHB (follicle stimulating hormone subunit beta)
- GPC3 (glypican 3)
- MPPED1 (metallophosphoesterase domain containing 1)
- MPPED2 (metallophosphoesterase domain containing 2)
- NAP1L4 (nucleosome assembly protein 1 like 4)
- NPHS1 (NPHS1 adhesion molecule, nephrin)
- NPHS2 (NPHS2 stomatin family member, podocin)
- NUMBL (NUMB like endocytic adaptor protein)
- POU6F2 (POU class 6 homeobox 2)
- RBBP7 (RB binding protein 7, chromatin remodeling factor)
- SIX2 (SIX homeobox 2)
- SWT1 (SWT1 RNA endoribonuclease homolog)
- SYNPO (synaptopodin)
- WT1-AS (WT1 antisense RNA)
- WTAP (WT1 associated protein)
- YIPF2 (Yip1 domain family member 2)
- YIPF3 (Yip1 domain family member 3)

Gene list: Nephroblastoma
